Organism: Rattus norvegicus
Source: Rat Genome Database disease ontology annotations
Evidence codes: ISO sequence orthology

Genes annotated directly (1):
- Exoc7 (exocyst complex component 7): ISO from OMIM; ISO from ClinVar PMID:25741868

Disease: NEURODEVELOPMENTAL DISORDER WITH SEIZURES AND BRAIN ATROPHY
An autosomal recessive disorder with highly variable manifestations and severity of these core features. The most severely affected individuals develop symptoms in utero, which may lead to spontaneous abortion or planned termination.
Identifier: DOID:9009012
Synonyms: EXOC7-related condition; NEDSEBA
Parent terms: is a epilepsy; is a Neurodevelopmental Disorders; is a Atrophy
